Disease: Aminoacylase 1 deficiency
Species: Homo sapiens
Database: Orphanet rare diseases and associated genes
Description: A rare inborn error of metabolism (organic aciduria) characterized by elevated urinary levels of numerous N-acetylated amino acids. A causal relationship with a specific clinical phenotype is uncertain.
Identifier: ORPHA:137754
Parent terms: is a Aminoacylase deficiency; is a Neurometabolic disease; is a Rare syndromic intellectual disability without multiple congenital anomalies/dysmorphic syndrome

Associated genes (1):
- ACY1 (aminoacylase 1): disease-causing germline mutation(s) (loss of function), PMID:16465618
